Organism: Homo sapiens
Source: MSigDB 2026.2.Hs, GO biological process

Members (128):
ABRAXAS1, ABRAXAS2, ANKRD53, APC, AURKB, AURKC, BECN1, BIRC5, BOD1, BUB3, CCDC66, CCNB1, CDC23, CDC42, CDCA8, CDK1, CDT1, CENPA, CENPC, CENPE, CENPF, CENPQ, CEP57, CEP57L1, CHAMP1,
CHMP1A, CHMP1B, CHMP2A, CHMP2B, CHMP3, CHMP4A, CHMP4B, CHMP4BP1, CHMP4C, CHMP5, CHMP6, CHMP7, CUL3, DCTN2, DLGAP5, DSN1, DYNC1H1, ECT2, EML3, EML4, FBXO47, FMN2, GEM, H3-3A, H3-3B,
H3-5, H3-7, H3Y1, H3Y2, HNRNPU, IFFO1, INCENP, KASH5, KAT2B, KAT5, KATNB1, KIF14, KIF18A, KIF18B, KIF22, KIF2B, KIF2C, KIFC1, KNL1, KNSTRN, KNTC1, KPNB1, LMNA, MAD1L1, MAJIN,
MAP1S, MAPRE1, MEIOC, MIS12, NDC80, NDE1, NDEL1, NEK2, NSL1, NUDC, NUF2, NUMA1, NUP160, NUP62, NUP98, PIBF1, PINX1, PMF1, PSRC1, RAB11A, RAB24, RACGAP1, RB1, RCC2, RMDN1,
RRS1, SACK1D, SEH1L, SGO1, SIRT1, SIRT2, SKA1, SKA2, SKA3, SPAG5, SPC24, SPC25, SPDL1, SPICE1, SUN1, TERB1, TERB2, TEX14, TRAPPC12, TTK, TTL, VPS4A, VPS4B, XRCC4, ZNF207,
ZW10, ZWILCH, ZWINT

Gene set: GOBP_CHROMOSOME_LOCALIZATION
chromosome localization
Exact source: GO:0050000
